Organism: Mus musculus
Source: Alliance of Genome Resources curated wild-type expression
Aspect: anatomical structure

Genes expressed here (1):
- Rasgrp4 (RAS guanyl releasing protein 4): (TS28, immunohistochemistry) PMID:12817022; (TS28, western) PMID:12817022; 1 more

Structure: peritoneal cavity
Identifier: EMAPA:16138
Parent terms: part of peritoneal component
